Gene-disease associations from all sources, text mining included, DisGeNET
Organism: Homo sapiens
Each line gives the genes, then the name.

SLC20A2, GNPTAB -> Soft tissue swelling of interphalangeal joints
KMT2E -> Soiling
SLC5A2 -> Solar urticaria
EGFR, KRAS, ALK -> Solid Lung Adenocarcinoma
KRT7 -> Solid Papillary Breast Carcinoma
MUC1, TP53 -> Solid carcinoma
PCNA -> Solitary Osseous Plasmacytoma
TP53 -> Solitary keratoacanthoma
GPER1 -> Solitary leiomyoma
USF1 -> Solitary neurofibroma
CALR, MLH1, TRIM21 -> Solitary rectal ulcer syndrome
SELP -> Soluble P-Selectin Measurement
SLC35A2 -> Solute carrier family 35 member A2 congenital disorder of glycosylation
P4HB, PADI1, PDIA2 -> Solvent sensitivity
IFNA2 -> Somatization Disorder
IFNA2, SCN9A -> Somatoform Disorder
IGF1, MYCN -> Somatomammotropinoma
IGF1 -> Somatomedin-C measurement
CSF3, TTPA -> Somatosensory Disorders
EPAS1, SST, SSTR2, IFNG, SSTR5 -> Somatostatinoma
GHRH -> Somatotroph hyperplasia
HLA-DQB1, GNAO1, HLA-DQB2 -> Somnambulism
FGF1 -> Sore nipple
AUTS2 -> Sound sensitivity
IL13 -> Sowda
CTSB -> Sparganosis
NSD1 -> Sparse anterior scalp hair
CLCN5, CYP27B1, VDR, CYP2R1, SLC34A3 -> Sparse bone trabeculae
TCOF1, SF3B4, TWIST2 -> Sparse lower eyelashes
GNAS, GSM1 -> Sparsely Granulated Somatotroph Adenoma
DRD5, DBH -> Spasmodic torticollis
CNNM2 -> Spasmophilia
ATL1 -> Spastic Diplegia Cerebral Palsy
ZFYVE27 -> Spastic Paraplegia 33, Autosomal Dominant
PNPLA6 -> Spastic Paraplegia 39, Autosomal Recessive
SLC33A1 -> Spastic Paraplegia 42, Autosomal Dominant
SPG7, AFG3L2, FXN, FIG4, TBK1 -> Spastic Paraplegia Type 7
PLK2 -> Spastic Paraplegia, Ataxia, And Mental Retardation
KLC2, FLRT1, SPOAN -> Spastic Paraplegia, Optic Atrophy, and Neuropathy
AP4M1, MCM7 -> Spastic Paraplegia-50, Autosomal Recessive
